Organism: Homo sapiens
Source: ChEA3 tissue library, hematopoietic
Content: genes co-expressed with the factor in samples of this tissue

Co-expressed genes (300):
HMGN1P19, CMPK1, VPS37C, HSFX2, CH17-262O2.1, TCAF1P1, RP11-443P15.2, RP11-223J6.1, ADCK1, NBPF13P, RP4-724P12.1, SLC31A2, CTC-329H14.1, MTND5P31, PDE4DIPP1, FKBP5, GEMIN8, NHLRC4, ZNHIT2, KB-1410C5.4, CAMSAP1, POU5F1P6, ZNF837, KCTD9P4, EEF1E1-BLOC1S5,
PPP1R26, BIN3, MRGBP, RP11-494O16.3, SLC35G2, MEF2C, RP11-16E18.1, DYM, MTND1P22, KHNYN, FBLN2, IRF5, MTND2P30, NELFB, SDF4, KHSRP, IFRD2, WDR24, U2AF2, TCEA1P3, RUMY4, CYP4F32P, SCAF1, OR2D3, OR1E3,
SSBP4, PEX5, SUCLA2P3, KB-1907C4.2, OR51L1, PRR12, UBE2M, NPW, NACC1, RBM42, CHCHD4P4, CENPB, SCRIB, CCDC106, ESRRA, PPP6R1, AC079150.2, PTBP1, GSK3A, TELO2, LMNB2, FBXL19, PRRC2A, FERRY3, ZMAT1,
MLLT1, HCRTR2, TRIM28, PLPPR2, CAPNS1, RPL21P54, ECI1, MTA1, SF3A2, TMEM102, CLPTM1, CTU1, HNRNPUL1, RPS2, KCTD17, ZNF865, MAZ, ACTN4, CLSTN1, RPSA, CALM3, PPP1R9B, SMG6, ATOSB, ZNF598,
ALDOAP1, EIF1P4, DCAF15, KLF16, ARHGDIA, PCBP1, RP11-59O2.1, VPS35, LRFN4, ATXN2L, ABHD17AP4, PPP1R12C, ZDHHC8, CCT6A2P, RP11-297K7.1, PDF, PRDX2P2, ERF, RPSAP2, CFAP53, RP11-5A19.5, CIAPIN1P, BAG6, RP11-498M14.2, BTBD2,
ZNF768, DAZAP1, HNRNPA1P56, GJD3, SLC52A2, PRPF19, INPPL1, ZBTB12, ANAPC2, RP11-509M23.1, DGCR2, DACT1, TRAF7, PHB1P8, NEURL4, AMDHD2, ATP13A1, MAF1, ZNF787, ROGDI, SLC1A5, FAM78A, DNASE1L2, NDOR1, INO80B-WBP1,
BOP1, WDR5, TMEM250, PGAP6, NCOR2, PKN1, IMPDH1, CEP131, PITPNC1, GNB2, TMEM259, CSK, HNRNPUL2-BSCL2, EIF5A, SLC16A6P1, UPK2, RPL28, SLC27A2, SENP3, GANAB, PFKL, CHERP, AC125232.1, PTPN23, CYC1,
ABHD17A, AP3D1, RP4-583P15.15, SART1, RP11-128A6.3, AC007679.1, C16orf46, LMNB1, CNOT3, ZMIZ2, HMGA1, ATAD3B, TSC22D4, RAVER1, VARS1, PSMD3, HSPD1P10, KDM5C, CSNK1G2, GRINA, SBNO2, NOP9, CLUH, SLC4A2, H2AX,
INO80E, LAMP1, SNAPC2, AKR7A2, HNRNPA1P67, DVL1, ABHD16B, RECQL4, DDX54, GNB1, KIFC2, ZNF347, CCAR2, DOT1L, KLHL17, SLC25A52, RAB40C, TMEM86A, RP11-504P24.5, CTB-50L17.10, EEF2, SLC39A7, CIC, EIF4G1, SIRT6,
CORO1B, AKT1, LPCAT1, HSF1, RNF213, TTLL12, OGFR, HDGF, CYP3A7, CHTF8, SCYL1, RP11-206L10.8, PIEZO1, INTS1, KCNAB2, IRAK1, CAPN15, RP11-574F21.3, CERS2, ATAD3A, AP1S1, SH3BP5L, AC093616.4, EEF2KMT, PRELID1,
RP3-391O22.3, APH1A, TMEM129, RPL7P29, ADAT3, DPP7, UNC93B1, HNRNPUL2, MARK2, CLCN7, SNRNP70, GNAI2, MRM1, PNPLA6, TMUB1, CPLANE2, UPF1, DNAJC5, HRAS, SREBF2, UBE2S, PELO, SEC61A1, ANKRD63, RPL23AP16,
AJM1, RPS3AP12, PFN1, FOXP4, POM121, RPS9, CHRNE, ZNF777, AP000721.4, CARM1, PDCD2, RASAL3, OR7E148P, SLC25A10, NSMF, STAC3, IDSP1, MGAT4B, TRMT61A, NFE2L1, ZBTB45, PCNX3, P4HB, NUP210, DNM2

Transcription factor: MYPOP (Myb related transcription factor, partner of profilin)
